Organism: Homo sapiens
Source: CellMarker 2.0
Tissue: Skin
Condition: Extra-Mammary Paget’s Disease

Marker genes (10):
- MYD88 (MYD88 innate immune signal transduction adaptor): experiment (PMID 32457396)
- KRT7 (keratin 7): experiment (PMID 32457396)
- KRT8 (keratin 8): experiment (PMID 32457396)
- VIM (vimentin): experiment (PMID 32457396)
- GATA3 (GATA binding protein 3): experiment (PMID 32457396)
- PIP (prolactin induced protein): experiment (PMID 32457396)
- MUC1 (mucin 1, cell surface associated): experiment (PMID 32457396)
- AR (androgen receptor): experiment (PMID 32457396)
- PDPN (podoplanin): experiment (PMID 32457396)
- MMP9 (matrix metallopeptidase 9): experiment (PMID 32457396)

Cell type: Paget cell, Skin, Extra-Mammary Paget’s Disease
Papers: The Msi1-mTOR pathway drives the pathogenesis of mammary and extramammary Paget's disease. Cell research 2020 (PMID 32457396)
